Carnosinuria, Carnosinemia
Mus musculus, SMPDB, Enrichment Map gene sets

Identifier: SMP0000493
Note: members projected from human orthologs

Genes (9):
Abat Aldh2 Aldh6a1 Aoc3 Cndp1 Dpyd Dpys Gad1 Upb1
